# vesicle cargo loading

Organism: Drosophila melanogaster
Source: Gene Ontology annotations
Aspect: biological process
Evidence codes: IBA biological aspect of ancestor

The formation of a macromolecular complex between the coat proteins and proteins and/or lipoproteins that are going to be transported by a vesicle.

Genes annotated directly (1):
- Tango1 (Transport and Golgi organization 1): involved in, IBA

Further genes annotated to more specific terms (5):
AP-1gamma, Sec23, Sec24AB, Sec24CD, Sec31

Identifier: GO:0035459
Synonyms: cargo loading into vesicle; cargo selection
Parent terms: is a transport; part of vesicle-mediated transport
Child terms with annotated genes: clathrin-coated vesicle cargo loading (1); COPII-coated vesicle cargo loading (4)
